Organism: Mus musculus
Source: Gene Ontology annotations
Aspect: molecular function
Evidence codes: IEA electronic annotation; ISO sequence orthology; ISS sequence or structural similarity

Genes annotated directly (1):
- Acsl3 (acyl-CoA synthetase long-chain family member 3): enables, ISS; ISO; IEA

Further genes annotated to more specific terms (24):
- Aacs (acetoacetyl-CoA synthetase)
- Acsbg1 (acyl-CoA synthetase bubblegum family member 1)
- Acsbg2 (acyl-CoA synthetase bubblegum family member 2)
- Acsbg3 (acyl-CoA synthetase bubblegum family member 3)
- Acsf2 (acyl-CoA synthetase family member 2)
- Acsf3 (acyl-CoA synthetase family member 3)
- Acsl1 (acyl-CoA synthetase long-chain family member 1)
- Acsl4 (acyl-CoA synthetase long-chain family member 4)
- Acsl5 (acyl-CoA synthetase long-chain family member 5)
- Acsl6 (acyl-CoA synthetase long-chain family member 6)
- Acsm1 (acyl-CoA synthetase medium-chain family member 1)
- Acsm2 (acyl-CoA synthetase medium-chain family member 2)
- Acsm3 (acyl-CoA synthetase medium-chain family member 3)
- Acsm4 (acyl-CoA synthetase medium-chain family member 4)
- Acsm5 (acyl-CoA synthetase medium-chain family member 5)
- Acss1 (acyl-CoA synthetase short-chain family member 1)
- Acss2 (acyl-CoA synthetase short-chain family member 2)
- Acss3 (acyl-CoA synthetase short-chain family member 3)
- Slc27a1 (solute carrier family 27 (fatty acid transporter), member 1)
- Slc27a2 (solute carrier family 27 (fatty acid transporter), member 2)
- Slc27a3 (solute carrier family 27 (fatty acid transporter), member 3)
- Slc27a4 (solute carrier family 27 (fatty acid transporter), member 4)
- Slc27a5 (solute carrier family 27 (fatty acid transporter), member 5)
- Slc27a6 (solute carrier family 27 (fatty acid transporter), member 6)

GO term: fatty acid-CoA ligase activity
Catalysis of the reaction: a fatty acid + ATP + CoA = a fatty acyl-CoA + AMP + diphosphate.
Identifier: GO:0120515
Parent terms: is a fatty acid ligase activity; is a CoA-ligase activity
Child terms with annotated genes: long-chain fatty acid-CoA ligase activity (15); short-chain fatty acid-CoA ligase activity (7); medium-chain fatty acid-CoA ligase activity (8); very long-chain fatty acid-CoA ligase activity (10)
